# TG(20:0/18:3(9Z,12Z,15Z)/18:2(9Z,12Z))

Organism: Homo sapiens
Source: Harmonizome dataset HMDB Metabolites of Enzymes
Set type: metabolite
Association: protein-metabolite associations by manual literature curation
Measurement: association by literature curation

Genes (34):
LIPE, CES1, CD36, PNLIPRP2, APOB, APOC3, APOA5, LIPG, PNLIP, CPT1A, APOA1, LPL, APOE, CPT1B, MTTP, P4HB, MOGAT2, PNPLA4, DGAT1, DGAT2, APOA4, CEL, MOGAT1, SLC27A1, PNPLA3,
LIPA, MOGAT3, CPT2, CETP, LIPC, LIPF, PNLIPRP1, PLB1, MGLL

Link: http://www.hmdb.ca/metabolites/HMDB46086
